Organism: Schizosaccharomyces pombe
Source: Gene Ontology annotations
Aspect: biological process
Evidence codes: EXP inferred from experiment; IDA direct assay; IGI genetic interaction; IMP mutant phenotype

Genes annotated directly (29):
- amk2 (serine/threonine protein kinase AMPK (beta) regulatory subunit Amk2): involved in, EXP PMID:22375066
- byr2 (MAP kinase kinase kinase Byr2): involved in, IMP PMID:1435723
- cbs2 (protein kinase activator): involved in, EXP PMID:22375066
- fkh2 (DNA-binding forkhead transcription factor Fkh2): involved in, IMP PMID:18059475
- gad8 (serine/threonine protein kinase (AGC family) Gad8): involved in, IMP PMID:12805221; IMP PMID:24247430; IMP PMID:29079657
- gap1 (GTPase-activating protein Gap1): involved in, IMP PMID:1883874
- gpa1 (G-protein alpha subunit): involved in, IMP PMID:15659165
- igo1 (serine/threonine protein phosphatase inhibitor Igo1): involved in, IGI with pab1 PMID:29079657
- ksg1 (serine/threonine protein kinase Ksg1): involved in, IMP PMID:10071224
- mam2 (pheromone p-factor receptor Mam2): involved in, IMP PMID:15659165
- map1 (DNA-binding transcription factor, MADS-box Map1): involved in, IMP PMID:2328719
- map2 (P-factor pheromone Map2): involved in, IMP PMID:8196631; IDA PMID:9034336
- mat1-Mc (M-specific transcription factor Mc): involved in, IMP PMID:2900761; IMP PMID:7651414; IMP PMID:8196631
- mip1 (WD repeat-containing protein): involved in, IMP PMID:10648609
- moc3 (DNA-binding transcription factor Moc3): involved in, IGI with cyr1 PMID:16273369; IMP PMID:16273369
- ppk18 (serine/threonine protein kinase Ppk18): involved in, IMP PMID:29079657
- prr1 (stress-responsive DNA-binding transcription factor Prr1): involved in, IMP PMID:11129048; IMP PMID:12723602
- ras1 (GTPase Ras1): involved in, IMP PMID:2107403
- rst2 (DNA-binding transcription factor, glucose starvation sensing, Rst2): involved in, IMP PMID:10982411; IMP PMID:11739717
- sds23 (protein sds23): involved in, IMP PMID:16819157
- shk2 (PAK-like kinase Shk2): involved in, IMP PMID:9660818
- sin1 (MAP kinase-interacting protein Sin1): involved in, IMP PMID:10428959
- spt8 (SAGA complex subunit Spt8): involved in, IMP PMID:19056896
- ssp1 (calcium/calmodulin-dependent (CaMKK) protein kinase Ssp1): involved in, EXP PMID:22375066
- ssp2 (AMP-activated serine/threonine-protein kinase catalytic subunit Ssp2): involved in, EXP PMID:22375066
- ste11 (DNA-binding transcription factor Ste11): involved in, IMP (happens during cellular response to nitrogen starvation) PMID:15713656; IMP PMID:1657709; IMP PMID:8196631
- ste7 (meiosis specific arrestin family membrane adaptor Ste7): involved in, IMP PMID:10835379
- tor1 (TORC2 serine/threonine protein kinase Tor1): involved in, IMP PMID:29079657
- zfs1 (zinc finger protein): involved in, IGI with cyr1 PMID:16273369; IMP PMID:16273369

Further genes annotated to more specific terms (6):
- map3 (pheromone M-factor receptor Map3)
- scd2 (Cdc42 GTPase complex scaffold subunit Scd2)
- cdc42 (Rho family GTPase Cdc42)
- byr1 (MAP kinase kinase Byr1)
- esc1 (transcription factor Esc1)
- scd1 (RhoGEF Scd1)

GO term: positive regulation of conjugation with cellular fusion
Any process that increases the rate or frequency of conjugation with cellular fusion.
Identifier: GO:0031139
Synonyms: up regulation of conjugation with cellular fusion; up-regulation of conjugation with cellular fusion; upregulation of conjugation with cellular fusion
Parent terms: is a regulation of conjugation with cellular fusion; is a positive regulation of reproductive process
Regulates: positively regulates conjugation with cellular fusion
Child terms with annotated genes: induction of conjugation upon nutrient starvation (1); positive regulation of mating projection assembly (5); positive regulation of cytogamy (2)
